microRNA set: GAL3ST1
Species: Homo sapiens
Database: miEAA, miRTarBase mature

microRNAs (1):
hsa-miR-26b-5p
